Organism: Arabidopsis thaliana
Source: miEAA, GO Annotations indirect mature

microRNAs (5):
ath-miR160a-5p ath-miR160c-5p ath-miR160b ath-miR167a-5p ath-miR167b

microRNA set: fruit development (GO:0010154)
